Organism: Saccharomyces cerevisiae S288C
Source: Gene Ontology annotations
Aspect: cellular component
Evidence codes: IBA biological aspect of ancestor; IDA direct assay; IEA electronic annotation

Genes annotated directly (3):
- HHT2 (histone H3): part of, IDA PMID:22693454; IBA
- HHT1 (histone H3): part of, IDA PMID:22693454; IBA
- CSE4 (centromeric DNA-binding histone H3-like protein CSE4): part of, IDA PMID:11063678; IDA PMID:19782029; IDA PMID:32004465; IBA; 1 more

GO term: CENP-A containing nucleosome
A form of nucleosome located only at the centromere, in which the histone H3 is replaced by the variant form CENP-A (sometimes known as CenH3).
Identifier: GO:0043505
Synonyms: CenH3 containing nucleosome; CENP-S-T-W-X; CNP-T-W-S-X complex
Parent terms: is a nucleosome; part of CENP-A containing chromatin
